# regulation of establishment of blood-brain barrier

Organism: Gallus gallus
Source: Gene Ontology annotations
Aspect: biological process
Evidence codes: ISS sequence or structural similarity

Any process that modulates the rate, frequency or extent of the establishment of the blood-brain barrier, a selectively permeable structural and functional barrier that exists between the capillaries and the brain.

Genes annotated directly (1):
- RECK (reversion inducing cysteine rich protein with kazal motifs): involved in, ISS

Further genes annotated to more specific terms (1):
- TTPA (alpha tocopherol transfer protein)

Identifier: GO:0090210
Synonyms: regulation of establishment of BBB
Parent terms: is a regulation of cell development
Regulates: regulates establishment of blood-brain barrier
Child terms with annotated genes: negative regulation of establishment of blood-brain barrier (1)
